# MP_INCREASED_CIRCULATING_ALANINE_TRANSAMINASE_LEVEL

Organism: Mus musculus
Source: MSigDB 2026.2.Mm, Mammalian Phenotype Ontology

increased concentration in the blood of the enzyme which transfers amino groups from l-alanine to 2 ketoglutarate, or the reverse (from l-glutamate to pyruvate); serum concentration is increased in viral hepatitis and myocardial infarction

Members (400):
2010003K11Rik 4933428G20Rik 4933430I17Rik Aak1 Aasdh Aass Abcb11 Abcb4 Abcc12 Abcc2 Abcg5 Abcg8 Abi2 Acox1 Acsm3 Adipor1 Adora2a Agl Agpat1 Ajap1 Akap8l Alkbh6 Als2cl Ank1 Antkmt
Anxa1 Aoc1 Ap4m1 Apbb2 Apmap Apoc4 Apom Aptx Arhgap29 Arhgef10 Armc2 Arpc5l Arrdc1 Art1 Asah1 Asnsd1 Atf4 Atg4b Atg9b Atp13a3 Atp5mk Atp6v1b1 Atp7b Atp8b1 Auh
Awat2 B4galt5 Babam1 Barx1 Bbs2 Bbs4 Bbs5 Bbs7 Bco1 Bcr Bcs1l Bhmt Bloc1s2 Bmal1 Bmp6 Bnc1 Bnip5 Bpnt1 Bscl2 Btrc Bysl C1qc C1qtnf3 C3 C5ar2
Cabcoco1 Cacybp Cast Ccdc40 Ccl25 Ccl28 Ccr2 Cd300ld2 Cd38 Cdan1 Cdca5 Cdin1 Cebpa Ces1d Ces2a Cfi Chfr Chic2 Chmp4c Chst8 Clca2 Cldn13 Clec4g Cnga3 Cntn5
Col10a1 Colgalt2 Comt Cox14 Cox15 Cpe Cplx4 Cpsf4l Crp Csf3 Cth Ctr9 Ctsa Cxcl17 Cxcl5 Cyp1a1 Cyp2b10 Cyp2c70 D7Ertd443e Daam2 Dach1 Degs1 Dgat2l6 Dguok Dhrs2
Dhrs7b Dlec1 Dmd Dnm1l Dym Eci3 Eea1 Eif4g1 Elavl1 Elp6 Entpd5 Entpd6 Epg5 Erlin1 Esrra Esyt3 Faf1 Faim Fam199x Fam3a Fbxo33 Ffar2 Ffar4 Fhip2b Fkrp
Folr1 Foxd2 Gba1 Gc Gclm Gfm1 Ghrhr Glmp Glrb Gm26330 Gnmt Golga3 Gpat3 Gpbar1 Gpr146 Gpr22 Gpr63 Gpr84 Gria2 Grtp1 Gsta4 H1f8 Hadha Hcfc2 Hdac11
Hddc3 Hgsnat Hint2 Hipk3 Hivep1 Hmgcs1 Hmox1 Hnf1a Hs3st3a1 Hsf4 Ier3ip1 Ifnar1 Ifng Iigp1c Il18bp Il20ra Il20rb Il22 Il23r Il27ra Il9 Impg2 Ing2 Insyn2b Itgal
Itgb6 Kbtbd2 Kbtbd8 Kcnab3 Kcnb2 Kcne1 Kif12 Klf14 Klk13 Klrc1 Kpna1 Krit1 Krt17 Lama1 Lats1 Lclat1 Ldlr Ldlrad4 Lepr Leprotl1 Lgals3 Liat1 Lif Lmna Lpar6
Lrig3 Lrrc56 Lsm8 Luc7l3 Lum Lyz3 Macir Mc4r Mcidas Med12l Mei4 Mfsd1 Mir122 Mlh1 Mmaa Morc3 Mpv17 Mrps34 Ms4a12 Mst1r Mstn mt-Tl1 Mta2 Nck1 Ncoa5
Nefh Nfe2l2 Nhlh2 Nkx2-6 Noc4l Nr0b2 Nr1h3 Nr1h4 Nsun5 Ntaq1 Ociad2 Oma1 Orm2 Otc P2ry14 Pacsin1 Padi2 Pafah2 Pcsk2 Pgbd5 Pgrmc1 Phf8 Phkb Phyh Piezo1
Pilra Pip Plaat3 Plekhm1 Pon3 Ppox Ppp1r15a Ppp1r9b Pramel1 Prkaa2 Prkab1 Prkacb Prkcz Prkd2 Prl7b1 Prom2 Prox1 Pygl Rab23 Retnlg Rhbdd3 Rhbdl1 Riok2 Rnasek Rnf10
Rnf168 Rnf208 Rp9 Rrp8 Saa3 Sart1 Sbspon Scamp5 Sdsl Sec31a Sec63 Sel1l3 Selenov Septin14 Setd6 Sfswap Sh3bp2 Sh3gl2 Sidt2 Sik3 Sirpb1a Sirt3 Ska2 Slc25a18 Slc26a1
Slc29a3 Slc39a14 Slc47a2 Slc50a1 Slc5a10 Slc9a9 Slco1b2 Slco3a1 Slitrk1 Snapin Snd1 Sox17 Sp5 Spink12 Srxn1 St6galnac2 Stim1 Stk3 Stk35 Stoml2 Stt3b Stx16 Susd6 Syn3 Taf9b
Tanc1 Tbc1d22a Tenm1 Terb1 Tesk1 Tex2 Tex261 Tgfb1 Thbs1 Tigd3 Timm50 Timmdc1 Tiparp Tm6sf2 Tmem121b Tmem163 Tmprss2 Tnfsf10 Tnip1 Trafd1 Trappc8 Trex1 Trim16 Trmt2a Trpm2
Tslp Tspan18 Tulp3 Tysnd1 Uaca Ube2o Ubn1 Ubxn10 Ugcg Unc93b1 Usp54 Vgf Vps13c Vrk1 Vsig4 Wars1 Wee1 Xk Yod1 Ythdf3 Zbtb43 Zc3h11a Zc3h12d Zdhhc13 Zfp383

Exact source: MP:0002941
